# mhc class ii receptor activity

Organism: Homo sapiens
Source: Harmonizome dataset GO Molecular Function Annotations 2015
Set type: molecular function

Combining with an MHC class II protein complex and transmitting the signal from one side of the membrane to the other to initiate a change in cell activity. (Gene Ontology, GO_0032395)

Genes (9):
- HLA-DOA (major histocompatibility complex, class II, DO alpha)
- HLA-DOB (major histocompatibility complex, class II, DO beta)
- HLA-DPA1 (major histocompatibility complex, class II, DP alpha 1)
- HLA-DQA2 (major histocompatibility complex, class II, DQ alpha 2)
- HLA-DQB1 (major histocompatibility complex, class II, DQ beta 1)
- HLA-DQB2 (major histocompatibility complex, class II, DQ beta 2)
- HLA-DRA (major histocompatibility complex, class II, DR alpha)
- HLA-DRB3 (major histocompatibility complex, class II, DR beta 3)
- KRT17 (keratin 17)

Link: http://amigo.geneontology.org/amigo/term/GO:0032395
